# spastic quadriplegic cerebral palsy 2

Organism: Rattus norvegicus
Source: Alliance of Genome Resources disease annotations
Evidence codes: IEA electronic annotation

A spastic quadriplegic cerebral palsy that has material basis in deletion of the ANKRD15 gene (KANK1) inherited on the paternal allele.

Associated genes (1):
- Kank1 (KN motif and ankyrin repeat domains 1): implicated via orthology, IEA based on KANK1 (Hsa)

Identifier: DOID:0081360
Synonyms: CPSQ2; KANK1-RELATED CONDITION; KANK1- RELATED DISORDER
Parent terms: is a spastic quadriplegic cerebral palsy
